UDP-N-acetylglucosamine transmembrane transport
Danio rerio, Gene Ontology annotations

The process in which UDP-N-acetylglucosamine is transported across a membrane.

Identifier: GO:1990569
Parent terms: is a pyrimidine nucleotide-sugar transmembrane transport
Aspect: biological process
Evidence codes: IBA biological aspect of ancestor; IEA electronic annotation

Genes annotated directly (2):
- slc35b4 (solute carrier family 35 member B4): involved in, IBA
- slc35d1b (solute carrier family 35 member D1b): involved in, IEA
